Relations of Homo sapiens HSD17B14 in MSigDB transcription factor motif sets, through Pathway Commons

HSD17B14 has its expression controlled by LEF1; ONECUT1.